# acid-thiol ligase activity

Organism: Aspergillus nidulans FGSC A4
Source: Gene Ontology annotations
Aspect: molecular function
Evidence codes: IBA biological aspect of ancestor

Catalysis of the joining of an acid and a thiol via a carbon-sulfur bond, with the concomitant hydrolysis of the diphosphate bond in ATP or a similar triphosphate.

Genes annotated directly (1):
- ANIA_00842 (putative AMP binding domain protein): enables, IBA

Further genes annotated to more specific terms (48):
- ANIA_10657 (acyl--CoA ligase)
- ANIA_04201 (putative AMP-binding domain protein)
- ANIA_08810 (uncharacterized protein)
- ANIA_10486 (putative NRPS-like enzyme)
- AN10074
- ANIA_08620 (uncharacterized protein)
- ANIA_00562 (acyl-CoA synthetase)
- ANIA_06444 (protein cicB)
- faa4 (long-chain fatty acid-CoA ligase FAA1)
- ANIA_01680 (uncharacterized protein)
- ANIA_05192 (long-chain fatty acid transporter fatA)
- ANIA_03417 (protein sgdD)
- ANIA_01103 (acetoacetate--CoA ligase family protein)
- ANIA_09081 (uncharacterized protein)
- ANIA_10035 (uncharacterized protein)
- easD
- ANIA_08280 (medium-chain fatty acid-CoA ligase faaB)
- ANIA_02674 (acyl--CoA ligase)
- ANIA_04397 (acetate-CoA ligase fatD)
- ANIA_09216 (acyl--CoA ligase)
- ANIA_06766 (uncharacterized protein)
- ANIA_07631 (acyl--CoA ligase)
- ANIA_00801 (uncharacterized protein)
- ANIA_04659 (putative AMP-binding enzyme)
- ANIA_05877 (long-chain fatty acid transporter fatB)
- ANIA_02295 (succinate--CoA ligase (GDP-forming) subunit alpha)
- ANIA_06649 (long-chain fatty acid transporter fatC)
- ANIA_02924 (uncharacterized protein)
- ANIA_01193 (putative succinyl-CoA synthetase subunit alpha)
- afeA (adenylate-forming enzyme AfeA)
- facA
- tdiA
- ANIA_10297 (uncharacterized protein)
- ANIA_03490 (uncharacterized protein)
- ANIA_00398 (acyl--CoA ligase)
- ANIA_05272 (uncharacterized protein)
- ANIA_00649 (acyl--CoA ligase)
- ANIA_00016 (uncharacterized protein)
- ANIA_05833 (acetate--CoA ligase pcsA)
- ANIA_07000 (succinate--CoA ligase (GDP-forming) subunit beta)
- ANIA_08105 (uncharacterized protein)
- ANIA_02064 (putative NRPS-like enzyme)
- ANIA_04827 (uncharacterized protein)
- nlsA
- ANIA_05990 (acyl--CoA ligase)
- sidI (protein sidI)
- micA
- ANIA_01482 (acetoacetyl-CoA synthase)

Identifier: GO:0016878
Parent terms: is a ligase activity, forming carbon-sulfur bonds
Child terms with annotated genes: fatty acid ligase activity (21); CoA-ligase activity (48)
